NRAGE signals death through JNK
Homo sapiens, miEAA, miRPathDB Reactome mature

microRNAs (9):
- hsa-miR-208a-3p
- hsa-miR-208b-3p
- hsa-miR-22-3p
- hsa-miR-425-3p
- hsa-miR-4632-3p
- hsa-miR-499a-5p
- hsa-miR-5089-3p
- hsa-miR-524-3p
- hsa-miR-525-3p
